Organism: Danio rerio
Source: Gene Ontology annotations
Aspect: molecular function
Evidence codes: IEA electronic annotation

Genes annotated directly (1):
- ephx5: enables, IEA

Further genes annotated to more specific terms (1):
ephx4

GO term: ether hydrolase activity
Catalysis of the hydrolysis of an ether bond, -O-.
Identifier: GO:0016803
Parent terms: is a hydrolase activity, acting on ether bonds
Child terms with annotated genes: epoxide hydrolase activity (2)
